Organism: Homo sapiens
Source: Harmonizome dataset ChEA Transcription Factor Targets
Set type: transcription factor
Association: target gene-transcription factor associations from low-throughput or high-throughput transcription factor functional studies
Measurement: association by data aggregation

Genes (713):
MAP7, C20orf96, EPHA10, PPP1R14A, KCNC2, AEBP2, NDUFA5, ARL6IP5, FAM3D, PLEKHF1, USP5, IFITM5, GSTA4, PCBD2, PLIN3, MYCN, C19orf47, IFITM2, ADCY4, GTF3C3, CDH3, AOX1, CFC1, AGPAT5, CD37,
TTLL6, LARGE2, AKAP19, F13B, FGD4, SP1, CCDC159, TRIL, SLC35F5, TUBB3, NR4A1, SMYD2, CCT8, SMS, DCTN6, CORO6, GID8, CXXC4, COBL, FBXO6, CRIPTO, TPM4, IFITM1, ETV4, IGF2BP3,
PLK3, SAA4, ZNF790, LRRN2, SERTAD2, PORCN, GPN1, FUBP3, ITPK1, ZNF316, TJP2, SYNCRIP, SHCBP1L, NQO1, ERICH4, CCDC141, BCAT2, SAMM50, MB21D2, RHBDD2, PLA2G2F, ARF4, IFFO2, TOMM40L, NUDT4,
WDR12, BMF, DCUN1D3, UBB, GRIA3, HROB, STYXL2, SURF6, SSMEM1, TCEA1, NSF, ANP32A, CEP55, CLDN4, WRAP53, LAMC2, PUM3, ST8SIA1, CCDC85A, AMT, AKAP12, LRCH4, LTAP1, ELOC, PKN2,
AJUBA, TUBB2B, COL18A1, ZC3HAV1, ABRAXAS1, GPR139, SPRED1, CCDC60, TOX4, RPL7A, NR0B1, DPP4, TM7SF2, MINK1, FSCN1, HCK, EDNRB, ZFP3, CSRNP3, PRDX2, SPP1, B4GALT6, FAM174A, ZNF616, H3-3B,
FGF1, PSEN2, RARG, SLC25A20, BCL2A1, AGTRAP, IGFBP2, APOC1, LMTK3, RMND5B, CEP70, IDH1, THNSL2, C17orf67, CITED2, TP53BP1, GPR152, GASK1B, MED21, RTL8B, HES1, TBL1XR1, ZNF148, WHR1, SLC6A7,
TBC1D9, GJB5, APOBEC3B, WNT1, RAI14, PSIP1, GRHL3, TCEA3, DENND1B, SOX2, CEPT1, CATSPERG, PTPRB, HNRNPH1, UFM1, TNFSF12-TNFSF13, CWF19L2, CSAD, FGF4, ARHGAP12, SLC37A1, CAD, MOBP, ATG14, IGBP1,
ACBD4, HS6ST1, ENPP2, SALL1, DUS3L, TEX36, ACTN4, TMEM107, RHOF, HLTF, RLIM, SOS1, TXLNB, PLEKHF2, DNAH14, SLC25A36, HUNK, PHC1, MANEAL, DOCK1, PIP4P2, ACSBG2, GLUL, STOML1, B3GNT7,
TFCP2L1, TM7SF3, ZMYND8, KLF16, TMEM209, BCAR1, LHB, SNRPN, MYO5A, MGARP, CASQ2, ZNF205, UBA3, RPS19, MLLT6, BPIFB2, RPS21, EXOC3L1, PIP5KL1, CEND1, ABCD3, SPATS1, NFATC4, ARL13B, UBAP2L,
DNAJC21, BTG2, SALL3, PKM, C9orf152, LEFTY1, MGAT3, H2AC6, CD320, GRSF1, ACSS1, TMEM270, GCM1, ADCY3, ZBTB44, SDR9C7, BEND6, SRXN1, PLPP1, POU5F1, FAM110C, SCRN1, MOB4, SORBS1, MAPKAPK3,
RNASE4, DUSP12, ASB15, DNAJC5, EPHA4, NRBF2, GDF3, RAB2B, ANKMY2, NCOA2, PRCC, CALCOCO2, ATP1B1, HIC2, GPC4, SLC12A7, OAZ2, BUB1B, RASSF3, PEX1, TNFRSF19, CTBP2, PLSCR1, PHYH, KCNRG,
MSH6, SRRM1, MYBL2, GCNT2, EID3, USF1, RPP14, MRPL28, RRP15, SPRY4, TAAR3P, TMT1A, ASXL1, DENND2C, TRIM7, SPINT2, ISLR2, TXLNG, ABCG2, RAX, SLIT2, ADAM23, WSB2, LRRC40, CNOT8,
ODC1, BMP4, SPIN4, ANKIB1, ZNF428, UNK, FOXH1, GBX2, FGFBP1, SLC2A3, TEX46, SNURF, MEST, VSTM5, SEMA6C, ZNF704, RAP2B, FUT9, TGIF1, RPAP1, CCL5, REEP3, KLF9, CISH, JARID2,
RNASEH2A, PHOX2B, AFAP1, NANOG, ENC1, SEPSECS, NFKBIA, MIB2, KLF2, DPYSL4, CDKN1A, VEGFC, GNA13, CYB5A, MATCAP1, SLC6A15, DRAM2, TRIM34, DMAC2, CERKL, DST, H2AC11, SP7, NUFIP2, GLB1,
RGS20, C16orf54, PLEKHG5, TRIB3, BASP1, RBM26, CREB3, NUDT16L1, RFC5, SALL4, IFNGR2, MAX, DPM2, CCR6, ANKRD10, TMEM231, ATP9A, SPRED2, TMEM131, TBXAS1, CD38, PHF19, SNX10, MSLN, DLL1,
SLCO5A1, SUN5, TRIM5, TRIM35, MYT1L, RERG, PTMA, GSTP1, CIC, CHMP7, CORO7, FOXD3, TEX264, SNX32, ZBTB40, HSD17B11, NDUFV2, PANK1, EDN1, TLE3, FUNDC1, SEMA6A, SLC46A3, APOBEC1, STMN2,
KAT7, RTCB, ENAH, TDH, KDM2B, PHOSPHO2, ZIC2, PDK1, GPR18, DKK1, USP48, ST6GALNAC2, FSTL1, PLD4, BMERB1, PDPK1, KCTD11, DYRK3, SEPHS1, INAVA, CBX7, PCNX3, SLC20A1, ANO9, ARIH2,
UPP1, TBX20, TTL, KDM1A, DUSP6, ZFP42, UTP11, HRK, H4C4, DZIP1, ROR1, ANK3, ANKLE2, MB, ADH5, CBX1, MAP3K11, TMEM70, DHRS3, C8orf74, MBP, PML, PDE4A, SPESP1, RDM1,
SLC30A1, SACM1L, STK16, ZIC5, IL6ST, NEK8, DIXDC1, DGKE, SPIC, SLC44A1, H2AX, TMEM40, ZIC3, PEX16, EPHX2, ZNF585A, PTGS1, RASGEF1B, TRIM25, COIL, GPA33, MSC, RBMS2, TRIM2, BZW2,
DNMT3A, SPRY2, EVX1, NPY1R, SPPL3, RIPK3, ERCC4, SHOC2, APOA2, ZBTB38, AMBRA1, DIDO1, S1PR2, ADAMTS1, RPL7L1, NIT2, PITPNB, CXCR4, MAP10, MTSS1, SLC25A5, CARF, ARL15, PRMT8, ZSCAN10,
TNFSF12, RBBP5, ENPP3, DOP1B, MREG, NSMAF, TMEM253, RPS15A, C11orf58, FAM91A1, SLC37A2, SYNJ2, NT5DC1, KIT, SLC25A25, PHYHIPL, TBC1D13, GPS1, NOLC1, SETDB1, CYP2S1, SIL1, AVPI1, PHACTR1, NR3C1,
KAT2B, LYSMD3, ST6GALNAC4, STX11, LOC102723903, SIGIRR, AMOTL2, IGSF8, MZF1, ADAR, RTL6, SLCO4C1, TPD52, USP44, TRIM8, RAB3D, ADGRA2, DNAJC27, TMOD3, CDC42SE1, SIRPA, SOX13, MGAT4C, RCOR2, ZFP57,
CAMK2N1, PDGFC, REN, NANOS3, PPP2R5C, GOLM1, EPAS1, STEAP3, XRN2, PSAT1, RIF1, SFXN1, SHKBP1, STC2, SLC39A4, KCNH3, SOX4, KCNS2, MRAS, NUDT3, GJB3, PTGES, GTF2I, F2RL1, SPINDOC,
TBX3, SASS6, LRRC2, E2F4, URM1, ZFP36L1, SHISA2, SUSD4, AAAS, SLC6A8, MRPL23, MLLT11, IRF2BPL, IFITM3, LPAR6, CPSF4L, PIKFYVE, LDHB, IL17RD, GUCA2A, PPP1R15B, VANGL1, CDC7, RBPMS, DPPA3,
U2SURP, NODAL, TMEM263, KDM5B, HS3ST3B1, TAF12, CTNNA3, ID3, PLLP, NRSN1, ADIPOR2, NOCT, PFN2, OGT, ACOT1, TRIP12, PTCH1, DNAJA3, MTF2, ZNF189, SP3, ZBED4, CBR3, SLC44A2, STMN1,
SLC5A11, LRPAP1, TFDP1, APOO, CNMD, CAPNS1, KRIT1, RTP4, ADIPOR1, RBM48, SLC5A6, DHX8, TMEFF1, JUP, PDPN, MTARC2, PTGFRN, PROS1, CHD9, PAICS, LIFR, CCDC38, CDCA3, NRTN, GABARAPL2,
FBXO15, MSH4, RUSC2, PMPCB, HSPA9, CNTN2, CTDSP1, ST7, SSBP3, FBXO39, GSTM1, SFTPD, FBXO36, OXNAD1, INTS3, COX20, CDK6, TEAD1, TCAM1P, TBXT, USP1, NSG2, MACROH2A2, YWHAG, UBL3,
NABP1, NID2, OGFR, NPTX2, EMB, SULF2, SCAMP4, LEFTY2, CCN2, REST, PIPOX, TLCD1, LY75, OTX2, NXPH3, H3C11, NOS1, HS6ST2, SEC14L1, HHIP, RALGPS2, CALU, CACYBP, PGAP6, CMKLR2,
DLL3, CCT4, KYAT3, SLC39A3, HESX1, PPP1R16A, SFRP1, GJB4, ANO10, GAD2, ARSA, MRPL50, PRMT3

Gene list: NACC1
nucleus accumbens associated 1, BEN and BTB (POZ) domain containing. This gene encodes a member of the BTB/POZ protein family. BTB/POZ proteins are involved in several cellular processes including proliferation, apoptosis and transcription regulation. The encoded protein is a transcriptional repressor that plays a role in stem cell self-renewal and pluripotency maintenance. The encoded protein also suppresses transcription of the candidate tumor suppressor Gadd45GIP1, and expression of this gene may play a role in the progression of multiple types of cancer. A pseudogene of this gene is located on the short arm of chromosome 9. [provided by RefSeq, Feb 2012] (NCBI Entrez Gene Database, 112939)
Link: http://www.ncbi.nlm.nih.gov/gene/112939
